MP:0003990 decreased neurotransmitter release
Mus musculus, Enrichr library MGI Mammalian Phenotype 2017

Set type: genes associated with a phenotype

Genes (12):
- Ap3m2 (adaptor-related protein complex 3, mu 2 subunit)
- Cacna2d2 (calcium channel, voltage-dependent, alpha 2/delta subunit 2)
- Chrna4 (cholinergic receptor, nicotinic, alpha polypeptide 4)
- Dlg4 (discs large MAGUK scaffold protein 4)
- Eef1a2 (eukaryotic translation elongation factor 1 alpha 2)
- Prmt8 (protein arginine N-methyltransferase 8)
- Slc32a1 (solute carrier family 32 (GABA vesicular transporter), member 1)
- Slc6a3 (solute carrier family 6 (neurotransmitter transporter, dopamine), member 3)
- Syt2 (synaptotagmin II)
- Uchl1 (ubiquitin carboxy-terminal hydrolase L1)
- Unc13a (unc-13 homolog A)
- Vamp2 (vesicle-associated membrane protein 2)
